Disease: lymphoproliferative syndrome
Species: Caenorhabditis elegans
Database: Alliance of Genome Resources disease annotations
Description: A primary immunodeficiency disease characterized by immune dysregulation typically after viral infection, usually associated with Epstein-Barr viral infection.
Identifier: DOID:0060704
Synonyms: combined immunodeficiency due to ITK deficiency; Duncan's syndrome; Duncan disease; EBVS; Epstein Barr Virus Induced Lymphoproliferative Disease In Males; Epstein Barr Virus Infection, Familial Fatal
Parent terms: is a primary immunodeficiency disease; is a lymphatic system disease; is a Immunoproliferative Disorders
Child terms with annotated genes: lymphoma (250); lymphoplasmacytic lymphoma (3); X-linked immunodeficiency with magnesium defect, Epstein-Barr virus infection, and neoplasia (1); Castleman disease (1); sarcoidosis (21); agammaglobulinemia (17); plasmacytoma (2); autoimmune lymphoproliferative syndrome (4); infectious mononucleosis (4); Granuloma (3); Lymphangiomyoma (17); multiple myeloma (114)
Evidence codes: IEA electronic annotation

Associated genes (8):
- smf-2 (NRAMP-like transporter smf-2): implicated via orthology, IEA based on SLC11A1 (Hsa)
- haf-7 (HAlF transporter (PGP related)): implicated via orthology, IEA based on TAP2 (Hsa)
- sta-1 (Signal transducer and activator of transcription 1): implicated via orthology, IEA based on STAT3 (Hsa)
- clec-224 (C-type lectin domain-containing protein): marker via orthology, IEA based on KLRK1 (Hsa)
- haf-8 (HAlF transporter (PGP related)): implicated via orthology, IEA based on TAP2 (Hsa)
- smf-1 (NRAMP-like transporter smf-1): implicated via orthology, IEA based on SLC11A1 (Hsa)
- mif-1 (L-dopachrome isomerase): marker via orthology, IEA based on Mif (Rno)
- smf-3 (NRAMP-like transporter smf-3): implicated via orthology, IEA based on SLC11A1 (Hsa)

Further genes annotated to more specific terms (292):
aap-1, abl-1, acn-1, acs-19, adah-1, atm-1, bcl-11, bet-1, blmp-1, C01G5.5, C07D8.6, C27C7.5, C28G1.6, C32B5.7, C45B11.6, C48E7.6, C56G3.2, cam-1, cbp-1, cdap-2, cec-1, ced-3, ced-9, ceh-63, ces-2,
chd-3, chil-11, chil-13, chil-15, chil-17, chil-18, chil-2, chil-23, chil-24, chil-8, cht-1, cki-2, cku-80, cnp-2, cpt-1, crt-1, csp-3, cyd-1, cyp-13A1, cyp-13A10, cyp-13A11, cyp-13A12, cyp-13A2, cyp-13A3, cyp-13A4,
cyp-13A5, cyp-13A6, cyp-13A7, cyp-13A8, cyp-13B1, cyp-13B2, cyp-14A2, cyp-14A3, cyp-14A5, cyp-23A1, cyp-25A3, cyp-25A4, cyp-33A1, cyp-33B1, cyp-33C1, cyp-33C11, cyp-33C12, cyp-33C2, cyp-33C3, cyp-33C4, cyp-33C5, cyp-33C6, cyp-33C7, cyp-33C8, cyp-33C9,
cyp-33D1, cyp-33D3, cyp-33E1, cyp-33E2, cyp-34A1, cyp-34A10, cyp-34A2, cyp-34A5, cyp-34A6, cyp-34A7, cyp-34A8, cyp-34A9, cyp-35A1, cyp-35A2, cyp-35A3, cyp-35A4, cyp-35A5, cyp-35B1, cyp-35B2, cyp-35B3, cyp-35C1, cyp-35D1, cyp-36A1, D1053.2, dach-1,
daf-18, dcr-1, dhfr-1, dis-3, dkc-1, dot-1.1, dot-1.2, dot-1.3, dot-1.4, dot-1.5, dpyd-1, egl-15, egl-38, egrh-1, egrh-2, ensh-1, ercc-1, exc-14, exc-15, exos-2, F11E6.8, F15E6.6, F35A5.1, F43C11.8, F46A8.4,
F46A8.5, F46A8.8, F49F1.10, F49F1.18, F49F1.9, F53F1.2, F56A4.3, F56A4.4, F59F5.3, gad-3, glna-1, glna-2, glna-3, glp-1, gpb-1, gpd-1, gpd-2, gpd-3, gpd-4, gpi-1, gpx-3, gpx-4, gpx-5, gsa-1, gsp-1,
gsr-1, gst-1, gst-10, gst-23, gst-25, gst-41, hap-1, hda-1, hda-3, hda-4, hif-1, hil-3, hil-4, hil-5, hil-6, hlh-2, hmg-11, hsp-1, hxk-2, hxk-3, ifbp-1, jhdm-1, jmjd-3.2, jun-1, K03B8.6,
let-418, let-60, lev-9, lig-4, lin-12, M04F3.5, maf-1, malt-1, mct-4, mct-5, mct-6, mdf-1, mec-6, mes-2, met-1, metr-1, mlt-11, mrp-1, mrp-2, mrp-7, mthf-1, mtrr-1, nex-2, nhl-2, nono-1,
npp-10, npp-14, npp-9, ost-1, pag-3, pax-2, pbs-1, pdcd-2, pgp-1, pgp-12, pgp-14, pgp-2, pgp-3, pgp-4, pgp-5, pgp-6, pgp-7, pgp-8, pgp-9, picd-1, poml-2, poml-3, poml-4, ptpn-22, rad-54.B,
rad-54.L, ragc-1, rcs-1, rict-1, rig-6, rle-1, rpap-3, rpl-10L, rpl-11.1, rpl-11.2, rpl-5, rps-15, sax-3, sdn-1, sec-61.A, sel-1, sel-2, set-16, sli-1, snr-6, soc-2, sod-2, sod-3, spe-5, T14G8.3,
T24H7.2, tag-123, tag-151, tag-290, tes-1, tpa-1, trt-1, tsp-6, tsp-9, tyms-1, unc-120, unc-62, utx-1, ver-1, vha-12, W01A11.1, W01C8.5, W03F9.4, wht-1, wht-2, wht-4, wht-5, wht-6, wht-8, xdh-1,
xpd-1, Y37E11AM.3, Y45G12C.3, Y46B2A.3, Y55F3BR.2, zag-1, ZC443.1, zig-4, zipt-7.1, zipt-7.2, ZK1240.1, ZK1240.2, ZK1240.3, ZK1240.9, ZK673.2, ZK686.3, ztf-16
